# orofacial cleft 10

Organism: Xenopus laevis
Source: Alliance of Genome Resources disease annotations
Evidence codes: IEA electronic annotation

An orofacial cleft that has material basis in mutation in the SUMO1 gene on chromosome 2q33.

Associated genes (2):
- sumo1.L (small ubiquitin like modifier 1 L homeolog): implicated via orthology, IEA based on SUMO1 (Hsa)
- sumo1.S (small ubiquitin like modifier 1 S homeolog): implicated via orthology, IEA based on SUMO1 (Hsa)

Identifier: DOID:0080403
Synonyms: nonsyndromic cleft lip with or without cleft palate 10; OFC10
Parent terms: is a orofacial cleft
